Gene set: Acrodermatitis
Species: Homo sapiens
Database: Harmonizome dataset DisGeNET Gene-Disease Associations
Link: https://www.disgenet.org/browser/0/1/0/C0001197
Set type: disease
Association: gene-disease associations curated from genetic association studies
Measurement: genetic association by data aggregation from genome-wide association and other genetic association studies

Genes (15):
FGFR3, ITPR3, SLC30A4, AP1S3, MKLN1, TEX11, RHOBTB2, PLIN2, ZGPAT, DAPK3, PSMB9, IL36RN, ALB, ZNF292, SLC39A4
